Set: dicer1
Species: Homo sapiens
Database: Harmonizome dataset GeneRIF Biological Term Annotations
Description: dicer 1, ribonuclease type III. This gene encodes a protein possessing an RNA helicase motif containing a DEXH box in its amino terminus and an RNA motif in the carboxy terminus. The encoded protein functions as a ribonuclease and is required by the RNA interference and small temporal RNA (stRNA) pathways to produce the active small RNA component that represses gene expression. Alternative splicing results in multiple transcript variants. [provided by RefSeq, Sep 2010] (NCBI Entrez Gene Database, 23405)
Set type: biological term
Association: gene-biological term associations from literature-supported statements describing functions of genes
Measurement: association by literature curation

Genes (16):
NUP153, ELAVL1, DROSHA, SOX4, GATA1, MIR107, SBDS, XPO5, MYD88, MIR130A, MIR192, ATG2B, TARBP2, MIR130B, DICER1, NLRP3
